Organism: Homo sapiens
Source: Enrichr library DGIdb Drug Targets 2024
Set type: protein targets of a drug or compound
Resource: https://dgidb.org/

Genes (44):
- MTHFR (methylenetetrahydrofolate reductase)
- POLR1HASP (POLR1H antisense, pseudogene)
- SCN1A (sodium voltage-gated channel alpha subunit 1)
- TNFRSF1B (TNF receptor superfamily member 1B)
- NR3C1 (nuclear receptor subfamily 3 group C member 1)
- SCN10A (sodium voltage-gated channel alpha subunit 10)
- HLA-DQB1 (major histocompatibility complex, class II, DQ beta 1)
- MICA (MHC class I polypeptide-related sequence A)
- CYP2B6 (cytochrome P450 family 2 subfamily B member 6)
- POU5F1 (POU class 5 homeobox 1)
- ALK (ALK receptor tyrosine kinase)
- TNF (tumor necrosis factor)
- SCN3A (sodium voltage-gated channel alpha subunit 3)
- AR (androgen receptor)
- BAG6 (BAG cochaperone 6)
- CYP2C8 (cytochrome P450 family 2 subfamily C member 8)
- HLA-B (major histocompatibility complex, class I, B)
- CYP1A2 (cytochrome P450 family 1 subfamily A member 2)
- PSORS1C1 (psoriasis susceptibility 1 candidate 1)
- NR1I3 (nuclear receptor subfamily 1 group I member 3)
- SCN8A (sodium voltage-gated channel alpha subunit 8)
- SCN11A (sodium voltage-gated channel alpha subunit 11)
- CYP1A1 (cytochrome P450 family 1 subfamily A member 1)
- GGT1 (gamma-glutamyltransferase 1)
- MLN (motilin)
- HSPA1A (heat shock protein family A (Hsp70) member 1A)
- CYP2A6 (cytochrome P450 family 2 subfamily A member 6)
- SCN4A (sodium voltage-gated channel alpha subunit 4)
- CYCSP5 (CYCS pseudogene 5)
- SCN5A (sodium voltage-gated channel alpha subunit 5)
- SCN9A (sodium voltage-gated channel alpha subunit 9)
- LTA (lymphotoxin alpha)
- SCN2A (sodium voltage-gated channel alpha subunit 2)
- SCN7A (sodium voltage-gated channel alpha subunit 7)
- HSPA1L (heat shock protein family A (Hsp70) member 1 like)
- CYP3A5 (cytochrome P450 family 3 subfamily A member 5)
- CYP2C9 (cytochrome P450 family 2 subfamily C member 9)
- PRRC2A (proline rich coiled-coil 2A)
- CYP2C19 (cytochrome P450 family 2 subfamily C member 19)
- BGLAP (bone gamma-carboxyglutamate protein)
- CYP3A4 (cytochrome P450 family 3 subfamily A member 4)
- HLA-DRB1 (major histocompatibility complex, class II, DR beta 1)
- PRL (prolactin)
- RALBP1 (ralA binding protein 1)

Gene list: CARBAMAZEPINE
